PIFEXOLE
Homo sapiens, Probes & Drugs

Targets (10):
- AMPC: biochemical pActivity 4.0
- CYP1A2 (cytochrome P450 family 1 subfamily A member 2): biochemical pActivity 7.1
- CYP2C19 (cytochrome P450 family 2 subfamily C member 19): biochemical pActivity 7.2
- CYP2D6 (cytochrome P450 family 2 subfamily D member 6 (gene/pseudogene)): biochemical pActivity 5.5
- CYP3A4 (cytochrome P450 family 3 subfamily A member 4): biochemical pActivity 5.7
- NPC1 (NPC intracellular cholesterol transporter 1): biochemical pActivity 5.48
- PHKA2 (phosphorylase kinase regulatory subunit alpha 2): biochemical pActivity 4.85
- RAB9A (RAB9A, member RAS oncogene family): biochemical pActivity 5.9
- SKN-1: biochemical pActivity 4.85
- SMN1 (survival of motor neuron 1, telomeric): biochemical pActivity 5.4
